Organism: Homo sapiens
Source: miEAA, miRTarBase mature

microRNAs (3):
hsa-miR-186-5p, hsa-miR-335-5p, hsa-miR-615-3p

microRNA set: DLG3
